Organism: Homo sapiens
Source: Enrichr library Rare Diseases GeneRIF ARCHS4 Predictions
Set type: genes associated with a disease
Resource: https://www.ncbi.nlm.nih.gov/gene/about-generif

Genes (200):
AHCTF1 ANAPC1 ANLN ARHGAP11A ASPM ATAD2 ATAD5 AURKB BAZ1B BIRC5 BLM BRCA1 BRCA2 BUB1 BUB1B CAD CAPRIN1 CBX5 CCNA2 CCNB1 CCNB2 CCNF CCT3 CCT5 CDC20
CDC25A CDC25C CDC6 CDCA2 CDCA5 CDCA8 CDK1 CENPE CENPF CEP55 CEP85 CHAF1A CHD4 CIP2A CKAP2 CKAP2L CKAP5 CNOT1 CSE1L CTPS1 DARS2 DDX11 DDX21 DEPDC1 DHX15
DHX9 DIAPH3 DNMT1 DTL E2F1 ECT2 EIF3A EIF3B EIF4G1 EPRS1 ESPL1 EXO1 EZH2 FANCI FBXO5 FEN1 FOXM1 FUBP1 G3BP1 GART GCN1 GMPS HASPIN HCFC1 HEATR1
HJURP HNRNPA2B1 HNRNPR HNRNPU HUWE1 IARS1 ILF3 INCENP IPO5 IPO7 IQGAP3 KIF11 KIF14 KIF15 KIF20A KIF20B KIF22 KIF23 KIF2C KIF4A KIFC1 KNTC1 KPNA2 KPNB1 LARP1
LMNB1 LMNB2 LRPPRC MAD2L1 MCM10 MCM2 MCM3 MCM4 MCM7 MCM8 MDC1 MDN1 MELK MKI67 MTOR MYBL2 NCAPD2 NCAPD3 NCAPG NCAPG2 NCAPH NDC1 NEMP1 NOLC1 NONO
NSD1 NSD2 NUF2 NUP153 NUP155 NUP188 NUP205 NUSAP1 ORC1 PAICS PARP1 PBK PCNA PLK1 PLK4 POLA1 POLE PRC1 PRKDC PRPF8 RACGAP1 RAD21 RAD51AP1 RAD54L RANBP2
RBM12 RBM15 RCC2 RFC3 RFWD3 RIF1 RRM1 RRM2 RRP1B RUMY4 SERBP1 SF3B3 SFPQ SHCBP1 SKA3 SMARCC1 SMC1A SMC2 SMC4 SNRNP200 SPAG5 SRSF1 SSRP1 STIL SUPT16H
SYNCRIP TASOR2 TCERG1 TICRR TIMELESS TMPO TOP2A TOPBP1 TPR TPX2 TROAP TRRAP TTF2 TTK TUBB UBA2 UBR4 UBR5 URB1 UTP20 WDHD1 XPO1 XPO5 XPOT XRCC5

Set: Microencephaly
